Organism: Candida tropicalis MYA-3404
Source: Gene Ontology annotations
Aspect: molecular function
Evidence codes: IEA electronic annotation

Genes annotated directly (1):
- APT1: enables, IEA

GO term: adenine phosphoribosyltransferase activity
Catalysis of the reaction: AMP + diphosphate = adenine + 5-phospho-alpha-D-ribose 1-diphosphate.
Identifier: GO:0003999
Parent terms: is a purine phosphoribosyltransferase activity
